# vitamin K metabolic process (GO:0042373)

Organism: Homo sapiens
Source: miEAA, GO Annotations indirect mature

microRNAs (244):
hsa-miR-558, hsa-miR-3936, hsa-miR-4537, hsa-miR-4794, hsa-miR-548ac, hsa-miR-4766-3p, hsa-miR-3621, hsa-miR-6826-5p, hsa-miR-383-3p, hsa-miR-5197-3p, hsa-miR-3133, hsa-miR-548aj-3p, hsa-miR-3606-5p, hsa-miR-6788-5p, hsa-miR-16-5p, hsa-miR-376b-5p, hsa-miR-6840-3p, hsa-miR-320a-3p, hsa-miR-30c-1-3p, hsa-miR-30b-3p, hsa-miR-4735-5p, hsa-miR-7-5p, hsa-miR-8055, hsa-miR-5582-3p, hsa-miR-140-3p,
hsa-miR-4742-3p, hsa-miR-4743-3p, hsa-miR-326, hsa-miR-1228-3p, hsa-miR-3689c, hsa-miR-214-5p, hsa-miR-302c-5p, hsa-miR-4736, hsa-miR-221-5p, hsa-miR-887-5p, hsa-miR-4659b-5p, hsa-miR-3165, hsa-miR-3168, hsa-miR-129-1-3p, hsa-miR-6086, hsa-miR-93-3p, hsa-miR-6089, hsa-miR-4789-3p, hsa-miR-6893-5p, hsa-miR-186-5p, hsa-miR-150-5p, hsa-miR-1267, hsa-miR-374c-5p, hsa-miR-6799-5p, hsa-miR-6735-3p,
hsa-miR-1250-3p, hsa-miR-32-5p, hsa-miR-342-3p, hsa-miR-3123, hsa-miR-3913-5p, hsa-miR-1827, hsa-miR-6849-3p, hsa-miR-6872-3p, hsa-miR-5694, hsa-miR-6832-5p, hsa-miR-3714, hsa-miR-4325, hsa-miR-222-3p, hsa-miR-548ae-3p, hsa-miR-548d-3p, hsa-miR-3156-3p, hsa-miR-603, hsa-miR-599, hsa-miR-580-3p, hsa-miR-5584-3p, hsa-miR-323a-3p, hsa-miR-30c-2-3p, hsa-miR-3185, hsa-miR-7151-3p, hsa-miR-2467-3p,
hsa-miR-6867-3p, hsa-miR-505-3p, hsa-miR-6511a-5p, hsa-miR-548s, hsa-miR-4713-5p, hsa-miR-5089-5p, hsa-miR-19b-1-5p, hsa-miR-3689d, hsa-miR-665, hsa-miR-363-3p, hsa-miR-629-3p, hsa-miR-6512-5p, hsa-miR-6504-3p, hsa-miR-4695-5p, hsa-miR-4768-3p, hsa-miR-590-3p, hsa-miR-6500-5p, hsa-miR-4722-5p, hsa-miR-548h-3p, hsa-miR-1909-5p, hsa-miR-4327, hsa-miR-133a-3p, hsa-miR-552-3p, hsa-miR-4728-5p, hsa-miR-5590-5p,
hsa-miR-302b-5p, hsa-miR-4643, hsa-miR-650, hsa-miR-6789-3p, hsa-miR-455-3p, hsa-miR-6077, hsa-miR-190a-3p, hsa-miR-6769b-3p, hsa-miR-4661-5p, hsa-miR-1264, hsa-miR-145-3p, hsa-miR-3155b, hsa-miR-153-5p, hsa-miR-552-5p, hsa-miR-4493, hsa-miR-21-3p, hsa-miR-548ah-3p, hsa-miR-92a-3p, hsa-miR-3664-3p, hsa-miR-3160-3p, hsa-miR-6883-5p, hsa-miR-3974, hsa-miR-6516-5p, hsa-miR-3154, hsa-miR-6506-5p,
hsa-miR-3612, hsa-miR-564, hsa-miR-3942-5p, hsa-miR-3190-3p, hsa-miR-3686, hsa-miR-6807-5p, hsa-miR-19a-5p, hsa-miR-3179, hsa-miR-548j-3p, hsa-miR-6134, hsa-miR-3934-5p, hsa-miR-6845-3p, hsa-miR-652-3p, hsa-miR-875-5p, hsa-miR-6499-3p, hsa-miR-769-5p, hsa-miR-6757-3p, hsa-miR-940, hsa-miR-377-5p, hsa-miR-25-3p, hsa-miR-4257, hsa-miR-6780a-5p, hsa-miR-6751-3p, hsa-miR-8073, hsa-miR-3149,
hsa-miR-4659a-5p, hsa-miR-6817-3p, hsa-miR-3689a-3p, hsa-miR-1910-3p, hsa-miR-6513-5p, hsa-miR-6808-5p, hsa-miR-1199-5p, hsa-miR-548bb-3p, hsa-miR-367-5p, hsa-miR-129-2-3p, hsa-miR-664a-5p, hsa-miR-3122, hsa-miR-3174, hsa-miR-148b-5p, hsa-miR-6779-5p, hsa-miR-6880-5p, hsa-miR-4738-3p, hsa-miR-3155a, hsa-miR-3908, hsa-miR-3689b-3p, hsa-miR-4284, hsa-miR-656-5p, hsa-miR-122b-3p, hsa-miR-548x-3p, hsa-miR-6873-3p,
hsa-miR-6785-5p, hsa-miR-450a-1-3p, hsa-miR-6771-3p, hsa-miR-4328, hsa-miR-758-5p, hsa-miR-4703-5p, hsa-miR-7977, hsa-miR-193b-5p, hsa-miR-466, hsa-miR-4723-3p, hsa-miR-3665, hsa-miR-4433a-3p, hsa-miR-3161, hsa-miR-7110-3p, hsa-miR-6851-5p, hsa-miR-6874-3p, hsa-miR-619-5p, hsa-miR-6874-5p, hsa-miR-3613-3p, hsa-miR-6770-5p, hsa-miR-370-3p, hsa-miR-7106-5p, hsa-miR-3925-5p, hsa-miR-188-3p, hsa-miR-449b-3p,
hsa-miR-3926, hsa-miR-3611, hsa-miR-484, hsa-miR-1257, hsa-miR-4652-3p, hsa-miR-124-3p, hsa-miR-3975, hsa-miR-6893-3p, hsa-miR-92b-3p, hsa-miR-4775, hsa-miR-376c-5p, hsa-miR-548z, hsa-miR-2116-3p, hsa-miR-548aq-3p, hsa-miR-4789-5p, hsa-miR-4633-3p, hsa-miR-1-3p, hsa-miR-921, hsa-miR-24-3p, hsa-miR-7703, hsa-miR-1247-3p, hsa-miR-4776-3p, hsa-miR-367-3p, hsa-miR-510-5p, hsa-miR-1260a,
hsa-miR-1260b, hsa-miR-19b-2-5p, hsa-miR-1273h-5p, hsa-miR-302d-5p, hsa-miR-192-5p, hsa-miR-655-3p, hsa-miR-149-3p, hsa-miR-411-5p, hsa-miR-3183, hsa-miR-15b-5p, hsa-miR-3190-5p, hsa-miR-548am-3p, hsa-miR-6882-5p, hsa-miR-377-3p, hsa-miR-6800-3p, hsa-miR-1224-3p, hsa-miR-512-5p, hsa-miR-532-3p, hsa-miR-4786-5p
